Relations of Homo sapiens SPATA25 in MSigDB transcription factor motif sets, through Pathway Commons

SPATA25 has its expression controlled by TFCP2.